nhr-84 (Nuclear Hormone Receptor family) (part 2 of 3)
Caenorhabditis elegans, TF2DNA, genes with a predicted binding site upstream

Predicted targets, continued:
tank-1, Y65B4A.9, B0238.13, K11H12.6, F10A3.11, F28C6.5, pgp-3, try-13, sec-61.B, pgap-3, T05A12.3, W08E12.4, E03H4.3, T14G8.3, fbxc-10, Y116A8C.44, nssp-39, F46F5.8, C09G12.17, fipr-9, spat-2, F46F3.3, nhr-13, comt-2, lag-1,
gck-4, eri-3, Y71G12B.27, pyt-1, oga-1, W09C2.7, Y59H11AM.4, slc-25A32, trpl-3, fbxa-141, C46C2.3, acsd-1, gst-13, smap-1, dct-11, lys-3, F39B2.5, F09C12.2, Y17D7B.2, ZC15.3, C54C6.4, figl-1, mec-1, Y24F12A.1, rps-6,
Y105E8A.20, set-18, C30E1.6, fbxa-39, R04B5.6, Y57G7A.2, Y105C5A.508, R05D3.3, grl-26, F23F12.13, idpb-4, B0361.4, znf-706, srxa-9, nhr-51, K04B12.2, nstp-10, pqe-1, srbc-21, oac-42, F02E9.5, rsp-2, F44B9.10, inx-9, W03D8.11,
T09B4.7, Y51H4A.6, Y32B12A.4, spe-43, clec-78, K03B8.11, tni-3, nhr-234, M163.1, E02H4.4, egl-9, mrpl-28, lec-2, F41E6.8, F45E1.5, aakb-2, srx-43, cpz-1, ceh-18, srd-9, C55A6.1, T26C12.3, lact-1, F09C6.13, F46F11.1,
Y47D3A.13, B0284.3, algn-11, clc-13, F28H7.3, cal-2, Y47D3A.32, C29H12.2, Y102A5C.4, hrde-1, acl-4, srbc-75, casy-1, madd-3, tap-1, fbxa-15, cyp-35A5, rpl-4, fbxa-166, flp-10, abu-7, srw-15, cids-2, C53D5.1, T01B7.13,
ets-4, Y22D7AL.6, srv-15, gar-3, F56A4.12, F11C7.7, C11E4.6, D2096.10, daf-42, T05C1.5, nhr-52, strm-1, acs-18, Y43D4A.2, mmad-1, hosl-1, clec-5, F11A5.5, ugt-36, F11G11.4, Y32F6B.1, F39E9.7, K08E7.5, shk-1, bath-31,
fbxb-85, F35H12.5, T12B3.3, eat-6, F46H5.4, F49C12.7, Y82E9BL.12, T28A11.3, T09D3.9, txdc-17, sago-2, K12H6.7, VM106R.1, F49F1.10, enu-3.4, srt-16, elt-6, Y32B12C.3, nlt-1, C08G5.3, C31H1.7, C42C1.8, T03F7.5, F14F9.3, tbx-30,
skr-2, K08F8.7, mib-1, srsx-37, rpn-11, T07A9.15, str-265, cox-19, cut-4, Y73B3A.3, mltn-2, metl-13, K09E9.7, B0507.6, W03G11.2, F46F2.3, ipla-5, dyf-7, fbxb-107, R11D1.7, srd-36, Y40B10A.5, C29G2.3, T25B2.3, bus-12,
lgc-58, K10F12.7, F15A4.5, F09E5.11, lgc-38, F35H10.5, JC8.4, srx-125, C25E10.4, cwn-2, nhr-9, F49C12.4, str-103, F59G1.4, sri-53, W10G11.2, spp-15, K06A9.3, Y8A9A.4, ina-1, F09G2.1, hars-1, K02F3.12, K09C6.9, K11H12.5,
srh-233, ssl-1, F23F1.6, Y53G8AM.6, pxd-1, srv-4, scl-9, homt-1, K04F10.3, Y4C6B.3, acs-21, F46H5.3, Y61A9LA.1, his-34, T04B2.7, srv-25, E02H9.6, C09F12.2, rnh-1.1, unc-27, W05H5.1, Y32B12B.1, nep-10, Y19D10B.6, fbxa-158,
fbxa-176, orc-2, T11F8.2, T07F12.2, pgph-3, sta-2, F11A10.5, K12G11.6, actl-1, ceh-32, sams-3, K08H2.3, D1086.11, sra-17, C05C10.2, crb-3, ZK1058.3, col-8, Y82E9BR.17, rpn-5, selt-1.1, his-67, srx-111, snai-1, ttr-34,
Y51A2B.4, C08D8.1, F56D6.14, sel-10, grsp-4, wdr-12, dlk-1, math-18, twk-12, clec-161, clec-262, R07B1.5, D2030.2, srx-97, cut-2, lgc-55, C33D9.10, M116.1, Y41E3.22, F31D5.2, T28A11.19, fox-1, B0207.11, nrfl-1, T28B4.2,
lias-1, ZK973.4, T23B3.5, C25F9.2, fshr-1, mat-3, scl-18, mpst-4, kin-10, K11H12.8, R02F11.1, math-17, F56D6.12, K04G11.3, Y82E9BL.1, F53C3.7, gpa-7, F28F9.3, pept-2, rpl-36, scav-4, pigg-1, F25H9.7, C33A11.2, T06G6.6,
C27F2.4, agt-1, B0496.2, lpd-9, dyf-6, R102.3, F10D2.10, tars-1, pafo-1, ctns-1, T19C4.5, F53A9.8, C13C4.6, F14F3.4, F19B10.10, F43G6.10, C23G10.7, T08G2.2, F46F5.4, Y54G2A.57, fbxa-12, bbs-5, F07C4.6, tmem-135, W09D10.5,
odr-8, inft-2, ncx-6, inpp-4B, K04G2.10, C53C11.5, bah-1, F36G3.3, C05A2.4, unc-79, T09B9.3, unc-84, fars-2, Y53G8AM.4, Y17G7B.23, flp-7, Y54E10A.11, cnt-1, spdl-1, Y20C6A.4, F25A2.1, ocam-1, tag-290, kdin-1, Y32G9B.1,
K09F6.3, F35E8.7, cfim-1, col-10, M05B5.7, srh-18, dmsr-1, srm-5, phat-7, daf-2, cyp-33C9, epg-2, R119.5, F13B12.2, F36H1.12, ins-4, ift-139, C50C3.5, Y57A10A.2, C55A1.4, attf-3, math-14, C29F7.3, ceh-24, igdb-1,
C08F11.3, ZK1236.1, C56E6.4, C55A1.6, T19C3.2, F57G4.11, C01G6.3, Y2H9A.4, mob-1, Y41C4A.21, cTel55X.1, R02D3.8, C52D10.3, hlh-17, ttr-44, dnc-1, Y116F11A.3, H03E18.1, B0416.3, unc-105, math-35, C05G5.5, F19B10.1, C14E2.11, egas-4,
gcy-9, irld-8, glb-19, hpo-7, R08D7.7, W02B3.4, Y82E9BL.2, K10C3.5, Y55D5A.4, F14D7.9, pcdr-1, R05G9R.1, ZK287.4, F19G12.4, K11H12.7, lido-17, C43H6.6, ZK512.10, dyf-5, cnnm-1, M03F8.7, F36F2.8, nssp-89, B0294.1, ZK813.2,
daf-11, F47B3.1, mis-12, C53D6.5, btb-15, cdo-1, srv-30, rps-18, Y77E11A.8, tut-2, C34E7.3, Y55F3BR.1, ZK105.1, C36B7.3, nfyb-1, eif-1.A, oac-7, col-160, F37C4.5, C12D8.21, col-153, vap-1, C06G1.1, fbl-1, K09C6.8,
rpac-19, B0218.7, D1086.2, srh-207, T23F4.2, his-4, F53B3.3, srh-281, lis-1, ZC13.10, gyg-1, F07G6.2, mak-1, C30H6.12, srx-113, F12E12.12, F56A4.10, obr-3, T04A8.7, rer-1, fkh-9, glct-1, F35H8.2, anc-1, B0281.6,
21ur-12337, srw-65, ZK829.9, aat-1, K09A11.1, lgc-16, istr-1, srt-48, arrd-28, F52G3.4, gbb-1, pes-2.1, pam-1, srz-20, B0303.7, C03B8.3, Y45F10D.7, str-193, Y104H12D.2, his-47, alh-9, inx-17, R12B2.2, exp-2, F38C2.4,
M28.2, K11D12.13, acbp-5, smrc-1, ooc-3, dsh-1, C15F1.8, F29B9.12, hpo-26, C01G6.4, uggt-1, R01E6.2, T11F9.22, Y48G1C.11, kin-15, W05H12.4, K04C1.2, sox-4, Y19D10A.8, F36H12.3, C06A5.3, skp-1, arrd-6, bgnt-1.7, nep-16,
ceh-19, amt-2, B0507.9, Y71F9AL.7, msp-79, ceh-82, B0457.2, srh-127, pifk-1A, F35F10.10, Y37H9A.1, rab-28, fbxb-66, B0205.9, cdr-6, C34D10.1, B0393.7, K05D4.9, C01H6.4, T19A6.4, F58F6.6, D2085.7, F07E5.8, ZK1290.7, ZC487.1,
fbxa-127, msp-59, B0432.6, efl-3, Y47H10A.5, F36H5.9, srfb-1, col-3, K02E2.8, tbb-6, dhs-24, tmed-4, ZK218.1, nlp-64, F02H6.4, C27A7.8, F44E2.4, ZK54.3, H14A12.5, str-227, B0228.1, mgl-1, F22E12.1, patr-1, C18A11.4,
C31B8.2, dhhc-3, srv-1, R09H10.6, W04G5.16, K05G3.1, srbc-66, Y51B9A.14, T02G6.2, Y113G7B.28, Y71H2B.5, K01D12.15, snx-17, clp-4, golg-2, ccdc-55, trm-1, sri-67, T19B10.12, D1046.2, hsp-16.1, irld-35, C34F6.1, bli-4, B0416.2,
clec-146, ugt-15, spe-42, F19B10.2, fhod-1, F59H6.3, Y54G9A.5, clec-166, C01G12.3, klp-16, srg-10, gtnt-20, ddl-2, clec-242, grsp-1, C34C12.2, otpl-5, F10G2.4, unc-17, natc-2, mrpl-58, sqt-3, F59B2.12, fbxa-181, Y87G2A.2,
F45E4.5, flp-21, his-9, srj-40, fbxa-208, F55B12.2, mig-39, F17B5.8, C16B8.4, srlf-32, sucl-2, nlp-16, pals-34, H12I13.2, dhs-14, M01D7.1, madf-9, par-4, K10D6.3, nsun-1, srh-63, F21A3.3, C40A11.6, F47B10.9, ras-1,
spp-19, nrde-2, F44E5.15, C12D5.10, F36H12.5, F13B9.2, ger-1, ncl-1, C31H2.14, B0563.5, Y73F8A.33, K01A2.4, pqn-74, fbxc-50, cox-15, wago-11, Y44A6D.7, dnj-1, lipl-3, cwp-4, akap-1, srd-46, T13B5.9, alh-5, K03A11.6,
coh-4, VB0395L.1, Y48G1BL.5, mrpl-19, plep-1, nspg-7.2, Y116A8B.1, prmt-5, Y37H2A.14, rga-1, F14D2.5, F30H5.3, B0410.3, F40H3.6, F22E5.17, W09D10.4, dylt-2, etfa-1, Y47H9C.8, irld-28, drd-50, nmur-3, ctbp-1, sars-2, clc-26,
Y70C5A.4, gadr-2, T06G6.4, R11G1.2, C07F11.2, ilys-3, F41D3.11, T06H11.2, ZC581.2, T09E11.9, puf-6, C35B1.2, str-43, C09G4.4, rmd-5, his-31, Y32G9A.10, W06F12.2, F13C5.1, mbf-1, lbp-1, his-10, pkn-1, T24A6.20, gsr-1,
let-711, syx-6, C43D7.8, K05C4.7, Y82E9BR.10, msp-10, C06E1.1, F25B4.7, arg-1, B0507.7, baz-2, H20J04.1, C30F2.2, cuc-1, apg-1, F13B6.2, srp-5, mltn-4, F56C3.4, chca-1, pqn-21, elo-4, ife-5, etfb-1, sop-2,
dec-7, rpl-29, fbxb-64, serp-1.2, spe-55, trpp-5, T06A10.2, csc-1, ZC262.5, K02A6.3, exc-15, T22H2.4, slcr-46.1, col-182, Y73C8C.4, ech-3, C46H11.2, ssup-72, str-258, K01A6.8, B0261.5, srd-38, C54D1.7, Y48G8AL.13, mma-1,
dsc-4, W04H10.5, F14F8.8, K07A1.4, R02D5.6, C33C12.10, srw-140, B0507.4, H19J13.2, nhr-46, zip-8, Y50D4C.2, C44B9.2, ntl-11, D2024.10, gtf-2H1, H20J04.9, F08G2.8, cdc-25.4, nduv-3, F46C5.6, fbxa-62, nlp-8, ugt-23, nlp-82,
emb-9, F02E8.4, ZC84.6, F48B9.1, F10D11.5, nspb-1, spp-17, ndx-3, K09B11.5, vps-33.1, srh-239, fce-1, lim-7, nas-29, let-504, hsp-90, T09B9.4, txt-2, ule-3, phf-34, srw-43, srx-104, C31H2.4, sra-9, srsx-6,
C18A11.1, zip-1, dli-1, ZK809.5, slc-9B.1, math-5, T11G6.5, C28H8.7, twk-34, srh-252, srh-172, fbxb-102, kin-26, F43C9.2, dhgd-1, C49G9.2, Y73C8B.5, F21H12.3, srsx-13, srxa-10, F07B7.2, mtk-1, F58G6.3, srsx-36, F52E1.14,
F58G1.9, bcmo-1, grl-18, C29E4.15, Y69A2AR.14, Y57G11C.7, cnc-1, srt-7, npr-14, ZK1225.1, C06E7.2, xtr-2, gtnt-47, srd-33, R13A1.7, C14C6.3, tbg-1, F19C7.5, F30A10.3, C35B8.3, par-3, sax-3, R06C1.6, snt-2, C24H12.8,
T26E4.7, tag-342, srab-26, nhr-256, sre-3, F55G7.3, col-161, C16E9.2, fbxc-44, srd-25, srw-53, Y57G11B.2, F49H6.15, piki-1, K07B1.8, nmad-1, F36A4.1, nlp-79, F42A9.6, efhd-1, nssp-74, irld-21, sfa-1, H10D12.2, T24D3.2,
pir-2, ctsa-4.2, fozi-1, mut-14, R08A2.2, srab-14, ttr-43, 21ur-15319, F35B3.1, Y48G1BM.9, T10D4.6, taco-1, nssp-29, tcer-1, C30G7.4, ins-22, mtrf-1L, EGAP9.4, clec-240, vps-11, scyl-1, Y43F8B.19, F58E6.13, gex-5, ugt-37,
lbp-2, pugs-1, aex-4, asic-1, crtc-1, nuaf-1, srh-291, hex-1, F39F10.2, F25B3.4, sptl-3, rpoa-12, idhb-1, pgp-10, ZK1098.11, Y79H2A.2, arrd-25, F39H12.1, T12A7.7, C49C3.9, C46H11.1, ces-1, R01H2.1, cah-1, srlf-37,
klu-1, ifb-1, F44G3.7, W02B12.1, txt-5, F28G4.2, osta-1, str-166, T25D3.3, fzy-1, smp-1, clec-157, grd-14, cng-2, Y67A6A.1, ndua-5, C39F7.1, R02F2.5, adh-5, dbd-18, txbp-3, nphp-1, zyg-9, frpr-4, F54D11.3,
C05D12.7, Y87G2A.16, F28E10.4, Y38H8A.2, apx-1, Y45G5AM.4, F36H12.10, F16H6.6, F27E5.3, srb-19, B0205.13, tba-4, C55A6.4, R151.1, csn-2, K02E10.4, xnp-1, K10H10.6, flp-12, F22E5.6, F02C9.2, srz-10, basl-1, Y68A4A.13, elt-4,
trpp-11, smim-14, K08D12.3, lars-1, Y51A2D.21, clec-66, imp-2, npp-6, clc-19, Y39A3B.7, fbxb-92, C33C12.12, srbc-34, mafr-1, bug-1, sri-2, F55H2.8, unc-98, F23C8.12, B0024.11, C09D4.9, F33D11.1, 21ur-14652, F08F8.6, ida-1,
ZK899.1, F59A3.10, B0511.12, Y65B4A.4, ugt-31, crh-2, F32B4.1, C30G4.2, exc-7, his-15, hsp-16.20, sra-4, C04C3.7, R09H10.7, Y105E8A.28, Y57G11C.1144, C48B4.9, prmn-1, spp-16, str-163, lmd-4, col-151, tmem-107, hsb-1, F44G4.6,
gcy-8, Y49A3A.3, C30G12.2, F17C11.1, Y67H2A.10, C27A2.12, Y27F2A.10, M03A8.3, rpt-1, miro-1, tmem-184, nhr-30, idpp-5, srh-183, srz-24, clhm-1, srh-178, ssp-10, srbc-2, ugt-46, tax-6, npr-28, T20F10.5, dph-7, Y54G2A.45,
Y44A6D.1, nhr-41, F40F4.7, elt-2, zip-4, msp-64, fbxa-165, F43C11.1, sre-21, pfd-5, B0041.8, twk-4, T25B2.4, C15C8.8, C16C8.18, rbf-1, sec-5, F17E9.3, F53F4.4, irx-1, asm-1, ftn-1, C35D10.6, F13G3.12, F42F12.4,
C29F7.1, clec-80, R07A4.4, pqn-89, F38B6.8, cisd-1, T05A1.5, clh-3, clec-238, F57C12.2, Y54G2A.48, JC8.16, tbc-20, C28G1.10, srsx-34, oac-38, F36A2.10, Y59E9AL.4, mlck-1, zipt-1, fbxc-55, Y45G5AM.7, osm-3, tsct-1, F58E2.3,
bath-47, pkal-1, npr-3, capa-1, F31D4.2, msp-77, plpp-1.3, W04A8.2, spas-1, W05B2.2, abcx-1, F44A2.7, irg-5, C23G10.11, ceeh-2, tufm-2, W01B6.3, col-174, Y46H3A.5, Y46E12BL.2, pbs-1, sra-13, K10G6.5, F02D8.4, F02H6.2,
wdr-23, pycr-4, Y59A8B.19, ZK430.5, K10D11.7, H25K10.4, srg-20, T24C12.4, trmt-10A, Y17D7C.2, D2005.1, syd-9, K09F6.11, unc-43, fbxb-70, clec-25, otub-4, Y52B11A.4, mfsd-8.2, cox-6A, K09H9.5, tkr-3, Y43F8B.23, str-18, let-49,
tsen-54, par-5, Y54E5A.8, T02C1.1, grd-15, pen-2, ccd-5, mab-23, slc-5A12, F44E2.3, clec-164, pugs-7, F15D4.6, C11G10.1, Y54E5A.5, sma-4, Y73C8C.10, K03D3.2, fbxa-4, col-183, col-95, asp-8, ceh-45, col-145, ugt-18,
frm-4, timm-17B.2, gtnt-56, F47D2.11, ptr-16, madf-1, fipr-5, K08H2.4, C44E12.1, F44B9.8, Y7A5A.3, his-37, dyrb-1, F49C12.1, clc-5, ace-2, C16A11.3, ints-13, C08H9.16, F59A6.11, W08E12.2, phb-2, srh-274, sfxn-1.2, F13A2.1,
noca-2, C01G10.4, Y73B3A.8, C15F1.2, F49F1.11, C05B5.16, rpl-14, tmed-3, fntb-1, M04D8.5, mrps-16, Y55B1AR.2, nfya-2, ZK1010.5, mfsd-8.5, F36D4.1, vglu-3, K04F10.2, ZK512.7, T16H12.2, nas-19, aman-2, F58H7.1, EGAP2.2, unc-51,
ddo-2, srx-31, F29B9.8, T28A11.16, K10C9.7, C09E7.6, glt-5, F11C1.4, lgc-15, miz-1, T25B6.4, Y6G8.15, F59E11.2, W01B11.6, unc-76, tac-1, T09F5.1, npp-25, C04E7.5, nssp-37, blos-1, F58G6.7, snpc-4, nssp-66, T05C12.9,
srh-30, prel-1, B0205.5, T08G3.6, C01B10.11, C06H5.14, T02H6.11, cpt-2, T20D4.9, F58F12.3, Y57A10C.1, uvs-1, C54D10.4, clec-63, gei-14, F46E10.18, C02B8.6, pdcd-2, F32H2.11, B0432.9, F45E6.1, C46F2.1, F14H3.14, srw-142, Y56A3A.6,
ver-4, F32D8.14, R11D1.3, lgc-13, let-23, srh-1, F58F9.9, F22B7.3, dpf-1, C08E3.1, lim-4, ldb-1, C08F11.12, pad-2, C06A12.8, Y39B6A.25, Y57G11C.46, T05A8.1, rga-2, C15H11.1, kin-1, B0391.3, Y116A8C.20, Y59C2A.1, F11A10.6,
grd-5, Y69E1A.8, Y71G12B.28, C35D10.7, sre-42, twk-28, F45E4.18, C16C4.17, cest-2.1, zyg-8, abf-5, B0272.3, ssu-2, gnrr-2, K10G4.5, F14B6.4, Y53F4B.11, cyp-13A6, nlp-68, Y54F10BM.9, C18D11.3, math-3, fbxa-159, Y39A1A.16, spat-1,
fbxa-50, Y57G11A.4, K06H7.2, nhr-275, Y75B8A.33, F19G12.1, her-1, Y71F9B.6, bli-3, hlh-15, F57G9.3, col-171, lin-17, srj-26, K08E7.4, F17C8.3, bre-1, bath-46, fbxa-5, tbh-1, agt-2, C01G12.16, pana-1, M01B12.4, srt-24,
F36D1.15, ZK285.2, folr-1, vwa-8, srg-32, ZK622.1, zfh-2, che-10, fzo-1, ZK1055.5, F28F5.6, act-1, cul-3, lon-1, rps-15A, C18E3.3, msa-1, cfim-2, C36B1.14, ehn-3, cat-1, bbs-8, cyp-33D3, wbp-2, haf-4,
H35B03.1, C18G1.9, arrd-20, Y39G8C.2, pid-3, Y38H6A.3, slc-17.1, pho-9, F29B9.1, F13E9.19, acr-14, ile-1, clpr-4, pkc-3, lury-1, mfsd-12, ncx-4, Y48A6C.8, F20D6.5, F13E9.11, nhr-65, R53.8, prx-3, F58D5.5, T05E12.3,
nhr-268, idpp-7, nduf-11, W02D7.11, ZC250.4, K09D9.9, sdz-12, srx-89, C35A5.3, Y55H10A.2, ZK616.5, C31C9.7, spc-1, T06C10.3, Y59E9AR.10, Y71F9AL.12, K02C4.2, ces-2, fbxa-42, fbxb-74, C13A2.9, K02F2.5, K07H8.2, ZC443.7, F47B3.6,
npr-29, C33B4.5, gba-1, Y105C5A.26, daam-1, srlf-1, Y45F10B.12, Y9C9A.16, taf-6.2, metl-1, seb-3, F34D10.3, aptf-1, ifo-1, bath-37, C32D5.14, T10B5.4, pik-1, nlp-101, Y43B11AL.1, btb-13, nrx-1, T09A12.1, F35C5.1, T05B9.1,
srt-9, Y73B3A.21, C09E8.4, fut-4, R03E9.2, str-23, C16C8.22, rgs-10, pcyt-1, bath-39, cyp-33C2, Y39A3A.2, elks-1, cdc-25.1, srt-31, gid-8, str-178, nhr-98, his-57, sri-28, try-15, cwp-5, rmd-1, spd-5, gst-44,
T26E4.9, F25H2.12, T03E6.2, F35E2.1, K08E4.2, mlt-7, ints-2, clec-133, R08F11.4, wht-1, nspe-4, C04C3.6, col-55, C15B12.3, T28C6.3, Y37A1A.4, mom-4, swt-7, acn-1, Y38H6C.25, C32F10.8, F36H9.2, T16H12.13, pals-37, rop-1,
srx-20, nsf-1, C42D4.18, spex-1, degt-1, fbxa-56, F49H12.7, fog-2, clc-11, C44C10.10, F47B3.7, F13A2.10, F09D12.2, Y47G6A.22, col-109, pqn-22, dhcr-24, ZK354.2, sru-27, kmo-1, abhd-3.1, C13B7.6, T08A9.13, T24E12.10, F59A1.13,
sto-2, T20D4.7, oac-14, pugs-5, nkb-1, T07D4.5, hyl-1, C48B4.3, elpc-2, ceh-51, F46B6.2, T22B2.5, M199.9, C17B7.10, sru-8, fau-1, nhr-12, kcmf-1, pigs-1, npp-5, AC7.3, btb-21, far-8, T23D5.8, sft-4,
C09F5.1, col-86, grl-14, W06G6.17, K08C9.9, srz-31, nas-36, F46A8.3, K12D9.1, C04G6.2, Y25C1A.14, sdz-31, Y45F10C.2, F15E6.3, F59E11.5, C13F10.6, nhr-178, C04G6.11, K01D12.5, F55H2.5, skr-10, srd-49, ZK1127.4, srxa-2, nssp-47,
C24H12.10, abf-3, rcq-5, srsx-24, ttr-19, dct-16, fubl-1, Y45G5AM.3, aex-5, F09G2.2, F49E12.12, nccd-1, srh-79, F14H12.3, ceh-27, F08F8.9, F28A10.2, Y116F11B.13, C45G9.6, fat-5, ZK1086.2, C13A2.4, srt-18, scl-5, M163.11,
T05C12.4, glc-1, srv-6, gpa-14, Y56A3A.33, B0001.5, C06A5.10, gcy-2, sahd-1, Y105C5A.1273, grd-10, 21ur-15639, oac-31, Y64G10A.10, qdpr-1, dep-1, T28C6.5, T04G9.7, T15D6.1, F17E9.15, srh-211, T06F4.3, ben-1, srh-20, Y43F8B.18,
AH10.3, lat-2, srx-2, mdt-18, lgc-22, F26F12.5, Y73B3B.3, mua-6, K03H1.11, let-765, Y105C5A.1270, amt-1, F09B12.5, paa-1, T05A10.6, hil-5, F22F4.4, T16G1.13, T23B7.2, abts-3, ztf-8, set-23, lin-59, fip-5, vhl-1,
C43F9.11, exos-9, M60.7, F46A8.7, F36D3.14, fhip-1, fbxa-192, srg-29, ZK816.1, ptd-2, Y6G8.16, C24H12.1, C06C3.12, mnk-1, fbxb-2, ZK813.3, C18D4.4, spig-4, Y67A10A.15, ptp-8, F37A8.5, eri-7, pot-1, F35F10.7, far-1,
C34C12.8, srj-55, cif-1, T05D4.5, F10G7.10, T28B11.1, K08D10.11, icap-1, plr-1, twk-5, Y67D8B.3, micu-1, F35D11.1, F09E10.6, W03B1.5, srsx-2, Y102A5C.40, nhr-62, tag-123, sqt-2, fbxb-79, T08G11.3, clec-82, C48D5.3, F10D2.8,
clec-229, W04E12.5, dif-1, fbxc-47, Y37F4.2, Y38H6C.20, C26B2.2, C08A9.3, sre-50, C07B5.8, tyr-3, Y65B4BL.7, exoc-7, C36E8.4, F47E1.2, pals-17, C47E12.10, let-756, math-44, ncs-5, daf-12, Y73B6BL.45, snt-4, F53C3.6, aptf-3,
rdy-2, C31H1.5, Y116A8C.463, Y95B8A.2, srt-63, math-21, nas-12, gst-38, cdf-2, bath-40, epg-4, T01G1.4, slfl-3, idhg-2, W04G5.3, pmt-2, cyn-4, C38C5.1, scc-3, nhr-227, sri-25, nhr-130, ttbk-4, his-14, bkip-1,
C23H3.2, gck-3, srg-44, arrd-11, pyk-1, T22B2.3, F19B10.5, Y4C6B.4, Y40H7A.9, inx-14, nhr-212, cyp-35A4, F58E6.5, W08E3.4, dod-20, F55A11.6, ZK721.3, K09C4.9, cyp-35B2, F31E8.4, nssp-90, C27B7.9, kin-2, ets-10, him-10,
tbx-35, F19H6.6, cest-19, fbxa-215, T14B4.1, F28B3.6, C35E7.3, rmif-2, C26E1.2, T28C6.10, T12A7.9, str-209, K08D8.5, F42H11.1, lev-10, srj-7, srw-88, srxa-12, spig-5, srg-22, scl-13, nlp-6, F19B2.7, T03E6.8, F44D12.16,
W04G3.11, F48G7.12, clec-124, R12A1.3, F40A3.2, 21ur-14670, C46G7.2, W03G1.2, nit-1, F22H10.5, irld-5, T16G1.9, bud-13, clc-27, ZK632.10, nnt-1, nhr-280, C50F2.1, vps-34, C18H9.5, cct-7, F20G2.6, lars-2, rpl-23, nhr-91,
pygo-1, nhr-157, fbxa-202, ZK856.7, W02D3.12, C46H3.3, F58A6.5, gst-32, pbo-4, asm-2, C08G5.7, tra-3, crml-1, fbxa-206, meg-1, nduf-9, str-6, sqv-7, fbxb-78, K10G4.16, kel-8, nhx-2, T22F7.4, Y57G11C.43, W05B10.6,
F56C4.4, srw-141, srg-65, ribo-1, aqp-3, C06A6.2, srz-11, Y73B6BL.28, F40F8.12, pbo-5, bet-1, unc-101, puf-3, ech-1.2, slc-36.3, T25D1.2, srg-19, tomm-20, Y38E10A.2, unc-93, nta-1, nspg-1, mlc-4, Y116A8C.29, alkb-7,
dot-1.1, R02D5.4, mff-1, C26D10.7, C36F7.5, tag-266, lgc-21, otpl-1, T14B4.9, txt-7, T25B2.1, Y60A3A.24, T07F10.3, sru-22, pqn-10, cst-2, spr-4, mth-1, srz-91, str-113, die-1, T23F2.2, W01A11.7, irld-16, eri-6,
fbxc-49, C53D6.7, srsx-12, srsx-7, C35A11.3, F40E12.1, tmyb-1, nhr-252, gadr-3, Y39H10B.3, sun-1, C05C9.1, kin-31, T22B11.3, lgc-35, T22G5.1, syp-2, ttbk-2.1, his-2, ins-9, F07E5.12, F18C5.5, srsx-10, cld-1, C12D12.3,
fbxa-188, mdmh-35, mig-5, col-150, F48E8.3, nssp-88, rig-1, F26F2.3, T26C12.2, srx-22, M04B2.7, prel-3, F11E6.9, him-6, srx-90, C35B1.4, nspa-4, cpsf-2, ugt-66, srt-68, EEED8.18, srw-103, ZK1127.6, fbxl-3, T11B7.2,
F35E8.4, cgt-2, W04B5.1, mek-2, W01F3.2, ehbp-1, lin-39, tbc-9, ZC412.9, slo-1, mltn-12, lelo-3, Y46D2A.3, hpo-9, sox-3, B0238.9, C17H11.6, rig-5, F35G2.1, glb-16, fos-1, Y116F11B.6, K07D4.4, F26A3.7, F31B9.2,
ppm-1.H, scav-6, trx-3, C24A11.5, apb-1, yif-1, T11B7.5, Y73B6BL.14, msrp-1, ZK39.10, glb-24, C39D10.8, R13H4.5, tag-244, C04B4.2, F40G9.17, tat-6, rhgf-1, fbxa-213, spch-2, F57B1.5, ric-4, K12H6.5, cls-3, nstp-9,
ZK1320.9, str-7, zmp-2, Y51A2B.8, str-46, srx-60, Y39B6A.43, C02F5.12, F38C2.1, acd-5, fbxb-116, pals-4, mrpl-22, kin-16, fbxc-12, lgc-44, mrp-3, srz-78, sql-1, sbt-1, aptf-4, F21D5.4, T05A7.6, mrpl-54, clec-97,
Y51F10.4, C50F4.1, srw-130, his-44, frpr-18, F22B3.5, irld-12, F47E1.17, Y66D12A.10, egg-6, cdk-4, clec-100, ebp-2, clec-248, col-2, F20C5.5, W09H1.4, nhr-61, F48A11.2, pak-2, F30A10.11, srh-57, nhr-63, srbc-15, C52A11.3,
dsbn-1, K08H10.10, sra-38, sdz-14, srw-24, Y110A7A.21, fbxb-81, F55E10.4, M01A8.1, T23B5.4, srd-69, lips-8, R05D8.11, F02H6.71, T10D4.14, gst-20, Y45F10B.13, srz-76, C02B10.3, C05B5.17, K03H9.3, F25G6.8, C55A1.15, str-144, H02F09.2,
T27F6.1, dpsm-1, eat-20, cbp-3, H01G02.1, sra-3, Y45F10D.2, ngp-1, aco-1, C03C10.5, nemp-1, rps-27, fer-1, F41B5.1, R08C7.11, K01H12.4, ced-8, rabr-2, dbd-7, T05A7.1, Y49E10.21, K02F3.2, C25H3.15, T02G6.11, F10D11.4,
mam-1, Y48E1C.1, clec-150, H27M09.5, ZK1307.9, slc-17.9, srz-15, sdz-5, nlp-66, unc-18, F52F10.2, clec-244, ent-7, Y18D10A.3, C47E8.9, cgh-1, mel-11, oac-13, ndg-4, fbf-2, pax-1, T10G3.3, copg-1, hpr-17, T09B4.3,
C01H6.8, T20D4.10, srbc-68, wah-1, R10D12.10, C08E3.14, clec-239, tric-1B.2, sra-32, fat-4, unc-4, memo-1, oac-49, F52E10.2, nyn-3, Y55B1BR.5, srb-6, T01D1.8, ubh-3, far-4, ins-14, trip-4, ZC395.5, spig-6, zipt-16,
clec-8, clec-58, nhr-176, pept-3, zhp-3, oac-40, W04C9.2, srx-9, akt-2, T04A6.3, tbce-1, F38E11.9, brap-2, ven-1, DH11.5, K08D10.14, Y45G12C.16, C17B7.5, F54C8.7, clec-182, csa-1, F21G4.1, W07G4.1, T13F2.2, unc-70,
cep-1, clec-26, F18C5.10, K09H9.9, taf-1, nspb-7, ZK930.5, C16C4.1, fbxa-23, math-26, arl-1, cin-4, sqv-1, T02G5.14, srh-305, unc-2, ubc-12, affl-2, nhr-131, zipt-9, Y46G5A.23, deg-3, F56D6.6, fbxb-43, F52G2.3,
cdh-10, C14F11.7, lin-65, Y19D10A.6, nssp-57, slc-25A46, gly-2, pqn-8, T23E1.3, F58F9.11, H31B20.1, F26F2.11, R12E2.8, F59B1.8, W03F8.6, ddx-52, srsx-9, C05D9.3, K10C8.4, C24A3.1, Y71F9AL.6, pfkb-1.2, ztf-14, Y47G6A.5, H32K16.2,
aak-2, srx-56, Y102A5C.2, D1014.4, skr-20, dkc-1, srh-219, Y48G8AR.2, nuo-2, K09H11.5, clec-180, F49B2.7, npr-2, xol-1, srh-33, W05E10.2, Y47G7B.2, npr-18, F27B3.7, lron-2, scvp-1, atp-5, nmrk-1, Y19D10A.2, vab-9,
acs-5, srh-209, abhd-11.2, Y105E8B.6, C06B3.7, T24C12.1, unc-85, Y71F9AL.9, F53B2.8, soem-1, sumv-2, R10F2.4, srh-276, F59D12.3, srw-134, marg-1, Y95D11A.1, lgc-54, K07F5.17, crim-1, T24E12.1, lpd-8, oig-1, egl-43, drl-1,
F59B1.6, F58A4.6, mrps-27, fipr-6, C27H6.8, lin-46, inx-12, nhr-38, rps-17, Y58A7A.4, lbp-4, zipt-2.1, maph-1.1, W06A11.4, asp-2, F41H8.1, fbxb-72, sra-26, ntfc-1, K12C11.6, aexr-3, C41D11.3, cex-2, F32E10.9, W10C8.4,
atf-6, gst-33, F48G7.13, Y38H6C.21, Y43F8C.6, lst-6, syp-4, ptp-3, srx-92, D1054.3, rsef-1, C56A3.4, tin-10, srbc-13, srt-8, fkb-1, ppw-2, sre-47, K02H11.9, K10D3.8, nspd-8, clec-156, cln-3.2, Y51F10.7, K02E7.1,
D1086.5, math-47, C25H3.16, nas-5, AH9.4, F31E8.5, CE7X_3.2, ced-6, ZK353.5, nphp-2, bcl-11, fem-3, Y39G8B.7, fbxa-125, nssp-76, sprr-1, T24E12.13, C49A9.6, nhr-175, odd-1, F47B3.5, F23D12.1, pgp-12, ugt-17, mig-21,
Y72A10A.1, F29D10.1, C46E10.1, ZC449.2, srx-102, srv-16, C33G8.2, nhr-245, wrt-10, fbxc-42, Y71H2AM.11, pezo-1, C17F4.7, aexr-2, elpc-3, T25D10.1, Y45F10D.15, Y45F3A.5, cip-2A, hpx-2, C17H12.11, ZK1240.5, C27A2.7, Y7A5A.20, Y47H9C.15,
ZK546.7, C47D12.4, F23D12.2, mcat-1, C03C11.1, sax-7, jun-1, fbxa-182, F07E5.5, str-240, str-199, acl-12, golg-5, nlp-90, cog-1, ZK1320.5, C27H5.6, K09C6.6, C50B8.6, Y32F6A.4, M01H9.3, srh-77, rars-1, arrd-14, twk-47,
lin-1, F54F7.8, lap-1, spgt-1, clec-42, R11G10.3, Y59H11AM.1, clec-9, M199.2, fbxa-150, fbxa-99, K09C4.10, fkh-2, bmk-1, smex-2, lfi-1, cat-2, asp-16, F55A11.4, dhs-21, W04E12.9, col-62, F25G6.9, ostb-1, T04A6.2,
F56C4.2, sek-4, F35F11.2, C43F9.4, R102.11, alh-13, nhr-291, nhr-25, B0564.2, C18A11.3, F33G12.6, CD4.11, ZK938.1, nhr-164, F54D5.4, C32B5.7, grl-30, gsp-4, F36G9.13, fbxb-34, nhr-235, talp-3, F37C12.21, Y43F8B.17, nhr-101,
F16B4.4, Y75B7AR.1, F12E12.2, catp-6, T19D12.10, Y75B12B.1, ZC434.9, K02E11.6, R10H10.7, H35N09.1, lst-5, lgc-26, vamp-8, ceh-44, F26F12.4, R04A9.6, F20D6.10, T10C6.15, prk-1, C04A11.5, prdx-2, W01C9.1, R03G5.6, Y67D2.5, nep-22,
snn-1, rgs-2, sgca-1, his-46, C48B4.7, R10E11.9, srxa-1, dut-1, bath-1, Y49E10.16, H14A12.3, F14F7.4, ubc-16, F26A1.7, str-169, nhr-206, nlp-58, aman-1, algn-6, F35C11.2, F40A3.3, tbx-36, C09H5.1, ajm-1, chkr-2,
vps-35, K04A8.3, ergo-1, nssp-22, Y57A10C.9, cab-1, fbxc-58, Y106G6A.4, srd-51, F13E9.13, glr-3, srab-24, mdt-31, npp-20, K07A1.20, C18E3.1, mmaa-1, cwc-15, clec-36, C39D10.5, cpar-1, eat-18, F32H5.4, eif-4A3, gpi-1,
C17F3.3, clc-20, ins-5, Y48E1C.2, Y46C8AL.11, inx-19, cand-1, C16D2.3, C27A7.3, T27E7.1, Y17G9A.4, lys-4, srx-136, acy-4, K06A4.2, F37B4.10, str-12, srh-166, H20J04.7, C36E8.6, arrd-27, myrf-1, C49H3.12, C48E7.6, adss-1,
C17F4.2, F09C6.10, mai-1, Y69E1A.4, Y82E9BR.2, ttr-46, C11E4.7, H05C05.3, msh-6, mks-6, fbxc-11, ccb-1, Y6E2A.4, F31B9.3, fbxc-4, C33E10.6, F55A12.2, C15A11.7, fip-3, F44E7.12, rad-54.L, his-61, irld-47, dgs-1, F46B3.1,
F45G2.8, F32D1.3, rsy-1, rpl-34, F55E10.1, K01D12.8, glam-1, srm-2, mlcd-1, tgt-1, col-181, K04C2.7, rcd-1, srbc-32, kgb-1, rpl-32, pdl-1, Y19D10A.11, F36H5.14, phf-32, serp-1.1, col-97, xxxp-1, ufl-1, ZK418.13,
R52.4, T27E9.2, wht-5, K10C9.9, aco-2, grl-2, F10G8.9, C09E7.9, ceh-38, wdr-83, sre-2, K01D12.10, dre-1, popl-1, best-17, clec-138, Y53C10A.10, cpn-1, Y119C1B.3, F32H2.7, tin-44, doxa-1, Y73B6BL.31, C05C12.1, F48F5.6,
tth-1, F59B10.4, C07A9.10, F44F4.9, odr-7, T28F3.8, F44E5.2, orc-5, sti-1, srt-6, nep-7, T08G3.13, hot-2, his-55, dbd-4, timm-17B.1, lgc-42, hmit-1.1, W06G6.20, cyn-17, clec-3, clec-187, nhr-58, F41E7.2, hecw-1,
hop-1, Y75B8A.32, F39F10.5, F32B5.3, B0563.8, adr-1, ugt-26, daf-19, rpl-37.1, F16B4.7, T16H12.1, tag-335, C07B5.6, dmsr-16, K04G7.1, K04G2.4, lrr-1, srab-7, mfsc-1, F32D8.11, K08D8.7, best-12, srr-4, sesn-1, fbxc-32,
him-1, Y76B12C.6, Y49F6B.14, irld-3, adm-4, mans-3, ZC196.4, zfp-3, parg-2, tns-1, C34C6.10, str-205, cepr-104.2, unc-49, F26F12.3, mcrs-1, gbas-1, plc-1, soc-3, unc-104, bus-19, F42E11.3, C06E4.6, oac-20, F22E5.2,
Y73E7A.5, col-135, F43E2.9, C53C11.1, eelo-1, Y42G9A.2, nefr-1, cutl-10, dpy-4, srd-10, T20D4.15, T22G5.3, nep-12, R02F11.9, sre-15, sri-21, Y59A8B.26, irld-59, T04C9.3, plp-2, C09G1.4, asd-2, sld-5, uba-5, tbc-19,
Y110A7A.9, hira-1, damt-1, spig-1, Y57A10C.10, C52A11.5, C27D8.4, D2023.1, F29D10.3, srv-13, C07G3.10, H20E11.2, mrps-28, F10E7.3, srz-94, F54C9.7, unc-3, pigw-1, lido-8, T26H5.9, F52C6.2, F09E5.12, elf-1, ZC190.2, ZK666.12,
F53F1.4, F13B6.1, rml-3, gtl-2, T21B4.15, F53C3.4, lys-5, fbxb-76, ule-4, F45F2.11, bath-21, hda-10, srg-48, asns-1, unc-75, sru-6, T22C1.8, T25B9.8, B0228.9, srh-52, cisd-3.2, fbxc-28, yap-1, T13H5.8, nspb-12,
mtl-1, T01C8.2, ndub-5, F41H10.9, srw-102, pnc-2, pgk-1, rad-54.L2, ncam-1, npr-4, irld-19, sqr-1, Y54E10A.13, usp-4, lgc-56, pat-2, Y48B6A.5, asp-14, arrd-4, Y105C5A.10, acs-13, unc-24, F58G11.4, epn-1, acbp-4
